microRNA set: melanocyte migration (GO:0097324)
Species: Mus musculus
Database: miEAA, GO Annotations indirect mature

microRNAs (40):
mmu-miR-24-3p, mmu-miR-466l-5p, mmu-miR-215-5p, mmu-miR-297b-5p, mmu-miR-183-5p, mmu-miR-297c-5p, mmu-miR-511-3p, mmu-miR-324-3p, mmu-miR-466p-5p, mmu-miR-429-3p, mmu-miR-208a-5p, mmu-miR-599, mmu-miR-301b-3p, mmu-miR-5101, mmu-miR-666-5p, mmu-miR-1198-5p, mmu-miR-466k, mmu-miR-466d-5p, mmu-miR-26a-5p, mmu-miR-193b-3p, mmu-miR-1187, mmu-miR-1970, mmu-miR-200a-3p, mmu-miR-221-3p, mmu-miR-34b-5p,
mmu-miR-466a-5p, mmu-miR-192-5p, mmu-miR-3095-5p, mmu-miR-297a-5p, mmu-miR-141-3p, mmu-miR-19b-3p, mmu-let-7b-5p, mmu-miR-466e-5p, mmu-miR-200c-3p, mmu-miR-466i-5p, mmu-miR-338-5p, mmu-miR-222-3p, mmu-miR-17-5p, mmu-miR-149-5p, mmu-miR-200b-3p
